Organism: Homo sapiens
Source: Enrichr library Rummagene signatures
Set type: gene sets mined from supplementary tables of open-access papers
Resource: https://rummagene.com/

Labelled up (297):
ABCG1, ACER3, ACOT11, ACSM3, ACTN1, ADAD2, ADAMTS17, ADK, AGPS, ALDH1A3, ANK2, ANO4, AOAH, APBA1, AREG, ARHGAP26, ASMT, ATE1, ATP2B2, ATP6V0E2, BABAM2, BACE2, BARX1, BCAR3, BDNF,
BMPR1B, BNIP3L, BRINP3, BRWD1, CA7, CACNA1C, CASTOR2, CASTOR3P, CCDC18, CCDC91, CCND2, CCT4, CDH13, CDKN2A, CDKN2B, CEP41, CFAP65, CHRFAM7A, CHRM3, CHRNA7, CIBAR1, CLCA4, CLSTN2, CMSS1, COG7,
CP, CPVL, CRLF3, CRPPA, CYP11A1, CYP19A1, DDX11, DDX11L8, DDX12P, DIO3, DLG5, DMP1, DMXL2, DNMBP, DPP10, DR1, DSG1, DSG4, DYNLRB2, E2F5, EDC4, EGFLAM, EIF3J, EIF4B, ELN,
EPCAM, EPGN, EXTL3, FAM151A, FAM174A, FAM174B, FAM181A, FAM221B, FEM1B, FGFR1, FILIP1L, FMC1, FMC1-LUC7L2, FOXC2, FOXG1, FRMD3, GALNT7, GALNT9, GAREM1, GAS6, GCSAM, GLDC, GNGT1, GOSR2, GRM3,
GRPR, GSPT1, H3C13, H3C14, H3C15, HAS2, HEATR5A, HEBP1, HECW1, HEXIM1, HHIP, HIVEP2, HNF1A, HOXA11, HOXA13, HOXA3, HOXA5, HOXA6, HOXA7, HOXB3, HOXB4, HOXB5, HOXB6, HPS3, HSPA12A,
HTR2A, HYDIN, ID2, IGFBP7, INTS3, IPO7, ITPR3, KAT6B, KCNC2, KCNMA1, KCNMB2, KCNQ5, KIF27, KLHL42, KNCN, LDHB, LECT2, LNPEP, LRCOL1, LRMDA, LRP1, LSG1, LUC7L2, MAP7, MARCHF10,
MAZ, MBP, MCMDC2, MCPH1, METTL14, MIB1, MKNK1, MMP20, MOB3B, MSTO1, MTCL1, MTHFD2L, MTUS1, MYCBP, MYLK, MYO3B, NAALADL2, NCOR2, NDST1, NECTIN1, NFASC, NFATC3, NKAIN3, NPEPPS, NPY2R,
NRG3, NRN1L, NTN4, OSBPL10, OTP, PAX8, PCMTD1, PDE2A, PDK4, PEBP4, PELP1, PER3, PFN2, PHKA2, PI4K2B, PIEZO2, PLCE1, PLXDC2, PLXNC1, POT1, POU5F1, POU5F1B, POU6F2, PPFIA2, PRB1,
PRB2, PRB3, PRB4, PRH1, PRH2, PRKCA, PRKG1, PRSS23, PSMD7, PTPRD, PTPRG, RAB2A, RAB40A, RAB40AL, RAB40B, RAD51, RBFOX1, RCAN3, REP15, RNF112, RNF144A, RNF186, RPL34, RPL38, RPRM,
RUNX1, SATB2, SCOC, SEMA5A, SENP5, SHC3, SLC14A2, SLC24A5, SLC2A1, SLC30A4, SLC4A3, SLC6A17, SLC9A9, SLIT3, SMPX, SNCAIP, SNED1, SOX2, SOX9, SPAG16, SRRM4, ST3GAL5, ST6GAL2, STAU2, TACR3,
TAOK1, TAS2R13, TAS2R14, TAS2R19, TAS2R20, TAS2R30, TAS2R31, TAS2R33, TAS2R36, TAS2R43, TAS2R45, TAS2R46, TAS2R50, TBCA, TEAD1, TFPI2, THOC3, THRB, THSD4, THY1, TLCD4, TM4SF19, TMEM123, TMEM254, TMEM44,
TMPRSS11F, TNS2, TOX, TPM1, TRHDE, TRIL, TRIM16, TRIM16L, TSHZ2, TTC21B, UBE2E2, UQCC2, VPS26C, WASF2, WDR7, WIPF1, WT1, XKR6, ZMIZ1, ZNF23, ZNRF3, ZRANB1

Gene list: PMC4867661-CAM4-5-1629-s001.xls-up Exp Vs Ctrl-Unnamed 19
Study: PMC4867661
